CFAP20
Homo sapiens, miEAA, miRTarBase mature

microRNAs (8):
hsa-miR-4691-5p, hsa-miR-129-5p, hsa-miR-450b-5p, hsa-miR-507, hsa-miR-3680-3p, hsa-miR-6792-3p, hsa-miR-557, hsa-miR-4307
